melanoma (part 2 of 3)
Mus musculus, Rat Genome Database disease ontology annotations

A cell type cancer that has material basis in abnormally proliferating cells derives from melanocytes which are found in skin, the bowel and the eye.

Identifier: DOID:1909
Synonyms: Malignant Melanoma; malignant melanomas; Malignant Melanoma, Somatic; melanomas; naevocarcinoma
Parent terms: is a cell type cancer; is a Nevi and Melanomas
Child terms with annotated genes: melanoma and neural system tumor syndrome (1); amelanotic melanoma (1); uveal melanoma (797); familial melanoma (13); skin melanoma (57); Skin/Hair/Eye Pigmentation, Variation In, 3 (1); Experimental Melanoma (23); Melanoma-Pancreatic Cancer Syndrome (1)
Further genes annotated only to more specific terms: 393
Evidence codes: EXP inferred from experiment; IAGP association of genotype and phenotype; IEP expression pattern; IMP mutant phenotype; ISO sequence orthology

Genes annotated directly, continued:
- Tmem67: ISO from ClinVar PMID:18327255
- Ppp2r3a (protein phosphatase 2, regulatory subunit B'', alpha): ISO from ClinVar PMID:25741868
- Rac1: ISO from CTD PMID:22842228
- Abcb6: ISO from ClinVar PMID:25741868
- Magea5: ISO from CTD PMID:26640592
- Myh14: ISO from ClinVar PMID:24033266
- Lrp1b: ISO from CTD PMID:22197931 | ameliorates, ISO PMID:31164891
- Phka1: ISO from ClinVar PMID:15637709
- Ubap1: ISO from ClinVar PMID:25741868
- Syk: ISO from ClinVar; ISO from CTD PMID:17145863
- Tmem132b: ISO from ClinVar; ISO from CTD PMID:21499247
- Vegfa: disease progression, ISO PMID:12946796
- Jakmip2: ISO from CTD PMID:22842228
- Fat4: ISO from ClinVar; ISO from CTD PMID:22197931
- Map3k5: ISO from ClinVar; ISO from CTD PMID:22197930
- Cyp1b1: ISO from ClinVar PMID:10655546; ISO from CTD PMID:17145863
- Zfhx3: ISO from ClinVar PMID:25741868
- Prex2: ISO from ClinVar PMID:22622578
- Rec8: ISO from CTD PMID:16778180
- Ppp6c (protein phosphatase 6, catalytic subunit): ISO from ClinVar; ISO from CTD PMID:22842228
- Asf1a: ISO from CTD PMID:22535842
- Cdc50b: ISO from CTD PMID:16778180
- Col9a2: ISO from ClinVar PMID:28492532
- Incenp: ISO from ClinVar; ISO from CTD PMID:22535842
- Ndufa13: ISO from ClinVar PMID:25741868
- Flad1: ISO from ClinVar PMID:28492532
- Eif1ad: ISO from CTD PMID:22535842
- Mfn2: ISO from ClinVar PMID:16043786
- Dync2i2: ISO from ClinVar PMID:17576681
- Sqstm1: ISO from ClinVar PMID:28492532
- Bcl2l1: disease progression, ISO PMID:17384650
- Kdm4c: ISO from ClinVar; ISO from CTD PMID:29438700
- Slc5a5: ISO from CTD PMID:12489024
- Cdkn2a: IMP PMID:12538879; ISO from ClinVar PMID:10389768; ISO from CTD PMID:24495407 | susceptibility, ISO PMID:9168184
- Cox15: ISO from ClinVar PMID:28492532
- Ca12 (carbonic anhydrase 12): ISO from ClinVar PMID:25741868
- Rpp38: ISO from CTD PMID:22535842
- Actn4: ISO from ClinVar PMID:25741868
- Chd1l: ISO from ClinVar PMID:28492532
- Il1rapl1: ISO from ClinVar; ISO from CTD PMID:22535842
- Flt1: ISO from ClinVar; ISO from CTD PMID:19718025; ISO PMID:21730877
- Esr2 (estrogen receptor 2 (beta)): severity, ISO PMID:19153340
- Slc6a11: ISO from ClinVar; ISO from CTD PMID:21499247
- Brca2: ISO from ClinVar PMID:25741868 | susceptibility, ISO PMID:18024013
- Epo: ISO from CTD PMID:15743794
- Rasa2: ISO from ClinVar; ISO from CTD PMID:26214590
- Pkmyt1: ISO from ClinVar; ISO from CTD PMID:22535842
- Ros1: ISO from CTD PMID:22535842
- Ptpro: ISO from ClinVar; ISO from CTD PMID:21499247
- Myh6: ISO from ClinVar PMID:20656787
- Tyrp1: ISO from CTD PMID:26640592
- Bzw1: ISO from ClinVar; ISO from CTD PMID:22535842
- Dmxl2: ISO from ClinVar PMID:25741868
- Naf1: ISO from ClinVar; ISO PMID:25231748
- Syne1: ISO from ClinVar PMID:25401298
- Jmjd6: ISO from ClinVar; ISO from CTD PMID:30619488
- Met: ISO from ClinVar; ISO from CTD PMID:29426936
- Ppib: ISO from ClinVar PMID:25741868
- Actg1: ISO from ClinVar PMID:24033266
- Lrp5 (low density lipoprotein receptor-related protein 5): ISO from ClinVar PMID:15024691
- Tert: ISO PMID:14654933; ISO from CTD PMID:20856939; ISO PMID:25231748
- Dld: ISO from ClinVar PMID:25741868
- Bmp4 (bone morphogenetic protein 4): susceptibility, ISO PMID:19557432
- Mtpap: ISO from ClinVar; ISO from CTD PMID:22535842
- Tnfrsf19: ISO from ClinVar; ISO from CTD PMID:17187358
- Wfdc1: ISO from CTD PMID:17145863
- Hspa1a: ISO from CTD PMID:26984758
- Slc25a45: ISO from CTD PMID:22535842
- Tmem126a (transmembrane protein 126A): ISO from ClinVar PMID:28492532
- Tlr7: ISO from ClinVar PMID:25741868
- Gopc: ISO from CTD PMID:22535842
- Acvrl1: ISO from ClinVar PMID:25741868
- Ass1: ISO PMID:12359751
- Dnmt1: ISO from ClinVar PMID:17576681
- Myo1c (myosin IC): ISO from ClinVar PMID:25741868
- AI837181: ISO from CTD PMID:22535842
- Clns1a: ISO from CTD PMID:22535842
- Nf1: ISO from ClinVar PMID:10712197; ISO from CTD PMID:25119042
- Stn1: ISO PMID:25231748
- Cd40: ISO from ClinVar | treatment, IMP PMID:22421945; ISO PMID:17327609
- Scarb1: ISO from ClinVar PMID:25741868
- Plxna2: ISO from ClinVar PMID:28492532
- Grm3: ISO from ClinVar; ISO from CTD PMID:21946352
- Jag2: ISO from ClinVar PMID:25741868
- Cpt2 (carnitine palmitoyltransferase 2): ISO from ClinVar PMID:10090476
- Sac3d1 (SAC3 domain containing 1): ISO from CTD PMID:22535842
- P3h1: ISO from ClinVar PMID:25741868
- Batf2: ISO from CTD PMID:22535842
- Ryr1: ISO from ClinVar PMID:28492532
- Ireb2: ISO from ClinVar PMID:25741868
- Nfkbia: ISO PMID:17492467
- Usp6nl (USP6 N-terminal like): ISO from ClinVar; ISO from CTD PMID:22535842
- Pomc: ISO from CTD PMID:24412703
- Brip1: ISO from ClinVar PMID:26315354
- Ift74: ISO from ClinVar PMID:28492532

Genes annotated directly: ISO from ClinVar (4788):
Sema6b, Usp11, Glcci1, Deaf1, Stxbp3, Dus1l, Trerf1, Birc6, Ago3, Klhl28, Rasgrf1, Gtf2ird1, Wdr19, Pqbp1, Nek1, Akap3, Arhgap24, Atp2b2, Plk2, Rxrb, Ankrd55, Ndc80, Dhx34, Trafd1, Capg,
Sel1l, Maf, Slc25a28, Mtmr14, Plekha2, Bcl7a, Prpf39, Slc5a6, Ocm, Tmem108, Map3k7, Abcg1, Shcbp1l, Samd12, 4921524J17Rik, Nup88, Eapp, Qars1, Ppp1r13b, Gpatch8, Rpl38, Med12, Polr2b, Kif15, Vps41,
Cntnap4, Heatr5b, Sec23ip, Sec23b, Pigx, Mbd1, Grwd1, Utp18, Cdc5l, Camkk1, Cngb1, Sidt2, Gmfg, Rnaseh2a, Prag1, Proser3, Filip1, Ints5, Polr2a, Tas1r1, Hk3, Kars1, Prr14, Grhpr, Mfng,
Pate2, Trpm1, Epha10, Pknox2, Marchf2, Tnrc6c, Rgl2, Nt5c3b, Slc38a1, Kyat3, Rtcb, Lrfn5, Gprc5b, Sox13, Adamts19, Tmem91, Atxn2l, Dgkz, Ppp2r1a, Rnd3, A4gnt, Slc38a6, Polr3h, Pisd, Abcg2,
Tnr, Sdc2, Sntg1, Ptprb, Oxct1, Ica1, Ltk, Enthd1, Ccdc81, Lrch4, Sec63, Adgrg5, Cdc50a, Ikzf4, Atg4d, Mea1, Brd9, Hdac11, Rad18, Uhrf2, Mip, Mypn, Mrps15, Irak3, Aifm3,
Ces5a, Nup160, Glmn, Phtf2, Coa8, Zcwpw1, Man2c1, Tcf12, Kank2, Fscn3, Ngly1, Ppfibp1, Pik3r1, Prrc2b, Cr1l, Fbxl16, Tmub1, Arhgap30, Cmip, Col12a1, Nr6a1, Sel1l3, 1700113H08Rik, Prss36, Cttnbp2,
Abca5, Rasef, Cask, Arhgap32, Cacna1b, Map2k7, Aacs, Antxr1, Trim21, Jmy, Ylpm1, Fchsd2, Ptchd1, Tmem144, Sipa1l2, Elob, Creb3l2, Emb, Sall3, Wbp4, Zfp521, Cdt1, Dalrd3, Khdrbs1, Eftud2,
Lin9, Tinf2, Mgam, Zmynd15, Kcnh8, Traf1, Tpp2, Dock2, Gbp2b, Tmed10, Ppfia3, Adck5, Zfp553, Tpm4, Golga5, Lratd2, Tln2, Anapc1, Slc37a2, Mocos, Megf8, Tmem184b, Klrd1, Amfr, Usp53,
Raph1, Ibtk, Ago1, Rasal3, Ttc39c, Arhgap27, Mmp3, Reep3, Apobec2, Plch2, Tbc1d32, Tmem234, Smc1a, Relch, Cntn5, Pes1, Pknox1, Vill, Lats1, Gdf10, Gpr108, Cmklr1, Pik3c2b, Saxo6, Ipo8,
Mrpl18, Rack1, Greb1, Mtfr1, Myo1d, Tpm1, Anxa1, Clec4f, Irak2, Def6, Decr1, Brms1l, Ap1g1, Gm6185, Col5a2, Shroom1, Morc1, Spata6, Susd4, Ppip5k1, Sh2d4a, Ano2, Dcaf7, Cage1, Sytl4,
Kdm5b, Thada, Abcc9, Commd4, Dab2, Ak5, Rabl6, Ttc39b, Pip5k1b, Foxp3, Celsr3, Pidd1, Slc22a23, Clptm1, Kdm5a, Haus2, Pramel13, Hamp, Ablim2, Ccne2, Itgax, B4galnt4, Xylb, Slc44a3, Edc4,
Chchd2l2, Pwwp3a, Atxn7, Cdh24, Midn, Myo15a, R3hdm1, Slc27a5, Myof, Pde1c, Tbcd, Plod3, Ccdc191, Map3k2, Crym, Inpp5f, Kdm6b, Oplah, Ppp1r1c, Uimc1, Pds5a, Abca2, Alas2, Csf3r, Asap3,
Nid1, Dync1h1, Mpdz, Cdh18, Nop2, Mllt6, Dffb, Rtraf, Tnfaip3, Samd3, Tep1, Ufm1, Reck, Ubap2, Lhx6, Ppid, Tomm20l, Robo1, Kcnmb4, Hck, Sgpl1, Pcnx2, Mideas, Astn1, Ism2,
Smoc2, Champ1, Ppp1cb, Flii, Cenpq, Lamc3, Ipo7, Zfp862-ps, Wdfy3, Mrc1, Dhrsx, Senp1, Pdlim5, Atp5f1b, Nox4, Aspm, Unc5c, Zfc3h1, Mrpl42, Sra1, Snx1, Sppl3, Bltp2, Pomt1, Arid2,
Pip5k1a, Cops3, Rps9, Abl1, Arhgef40, Bmp7, Hdlbp, Elapor2, Vps13c, Vit, Lrrc27, Tbk1, Ppig, Araf, Pi4kb, Lrrtm4, Myo10, Slc25a13, Ogt, Nfx1, Ran, Vdac2, Tmf1, Cmtm5, Cryzl1,
Ank3, Sec22c, Aff2, Bms1, Ttc21a, Slc25a22, Htra4, Acy3, Coq3, Casp7, Gtf2e2, Cfl1, Popdc1, Klhdc10, Gigyf2, Ift122, Clptm1l, Herpud2, Prkaca, Sox9, Preb, P4ha2, Phf19, Lrp4, Rc3h1,
Zfp526, Syce1, Slc25a1, Rtn1, Ddx31, Dync1i2, Mvk, Tpra1, Wdr54, Snrnp40, Sucla2, Stx12, Nampt, Chd2, Wdr59, Paip1, Dnaja3, Lama4, Snrpb2, Ndfip1, Cndp1, Mdga2, Pcdh18, Larp4b, Hdac10,
Skil, Nrdc, Gnptab, Gpat4, Ccdc3, Col15a1, Rexo1, Hmgxb4, Vrk2, Gpat2, Aup1, Fgd6, Tacc3, Gda, Myo5a, Las1l, Zfp638, Tmem178, Sfi1, Maip1, Prmt2ip, Itgav, Ptpre, Anks6, Fastk,
Cul1, Dmac2l, Xkr6, Gabrb2, Ankdd1a, Lrrc7, Add1, Zdhhc23, Tmem59, Dner, Sf3b3, Copg2, Hemk1, Map4, Nr1i3, Abca8b, Med16, Adgrl3, Stk11ip, Dgkg, Il10ra, Rttn, Clec10a, Vwa3a, Nr1h4,
Nrcam, Spink4, Cdv3, Cyba, Prim1, Map3k10, Nelfb, Chd9, Tspoap1, Grsf1, Fes, Alkbh3, Abca12, Ipo4, Nup153, Sun2, Mettl13, Gria2, Fndc11, Taok3, Ptpn13, Trnt1, Sema6d, Sccpdh, Ttc38,
Ube3c, Galc, Sdc3, Ddx27, Clip1, Tnip1, Armc10, Zfp786, Brd1, Arf5, Cdhr2, Psmd14, Ddx6, Ranbp2, Map3k3, Cyth2, Zfp248, Magi1, Mynn, Abi3, B4galnt1, Barhl1, Pde4d, Timmdc1, Scamp3,
Fanci, Ksr1, Jag1, Brf1, Mcfd2, Mical3, Ogdh, Atr, Mpp7, Cped1, Chd8, H3f3b, Capn3, Trim65, Plek, Osbpl7, Sybu, Tatdn2, Aldh1l2, Itgb2, Bak1, Ddx46, Cul9, Slc25a21, Fam222b,
Man1b1, Myl6, Psmc4, Eri1, Lama3, Cnksr2, Ltc4s, Prelid2, Prpf8, Fbxo7, Mbtd1, Mrps35, Mrap2, Abtb1, Vps26a, Elavl4, Tulp4, Samhd1, Prelid1, Letm1, Myo5b, Flvcr2, Parp14, Herc2, Rexo5,
Nasp, Epb41l3, Prpf40a, Smdt1, Ifrd1, Usp54, Zcchc4, Ctsh, Map3k13, Nipal1, Whr1, Mettl22, Mpp1, Srm, Kif26a, Ankrd12, Traf3, Nlgn2, Usp45, Fbxo3, Cenpc1, Slc4a2, Mrps11, Mrps5, Sap130,
Gbe1, Hdac9, Nptn, Col4a5, Trpc4ap, Mpv17l2, Atp10b, Zer1, Meis2, Jakmip1, Aff1, Rgl1, Idh1, Adam32, Lgr5, Bank1, Drosha, Myoz2, Ndufaf1, Snx17, Lmtk2, Prkd2, Piwil2, Trim40, Ndst3,
Lztr1, Lyzl4, Nucb1, Pdzd2, Acp6, Acsl1, Noazfp, Xpo1, Ido2, Clec7a, Psme4, Gnb2, Caprin2, Vps37a, Med14, Srsf6, Mvb12a, Htr7, Tmem71, Plb1, Ptdss1, Ripor2, Pcnt, Asb2, Gnpat,
Ddx55, Tra2a, Slc26a11, Fdcsp, Sdad1, Bpifb2, Cadps, Adam23, Ptcd2, Arfgef1, Cct6a, Cep70, Pola1, Phykpl, Unc79, Hhipl2, Rnf168, Camk2d, Gem, Srebf2, Cfap77, Grik2, Dnah11, Rimbp2, Aff3,
Kdm3a, Mboat2, Aifm2, Fmr1, Ice2, Cblc, Ulk4, Gpbp1l1, Nudt22, Dph2, Vps51, Ltbp1, Oas2, Ppih, Chst15, Nsun6, Banp, Shmt2, Ctbp2, Stag1, Dmap1, Anxa11, Six4, Fstl5, Dcdc2b,
Dtd1, Ahnak2, Rgs7, Exoc7, C2cd3, Agbl2, Alg6, Hjurp, Secisbp2l, Eps15, Disp2, Tmem63a, Fmo1, Rc3h2, Csde1, Dennd5a, Ttc16, Hdac4, Tbc1d9b, Ddx11, Tex10, Tdrd9, Efs, Cars2, Kif2a,
Slc4a4, Larp1b, Atp9b, Ddias, Arhgap4, St8sia1, Atp1a1, Snrpd2, Tlcd3a, Ubac2, Supt3, Gli2, Acap3, Snrpa1, Sart3, Slc35f2, B4galt2, Myrip, Lrp12, Neurl4, Cerk, Plcd1, Rpn2, Ets1, Arhgef18,
Myef2, Smarcc2, Myo5c, C7, Kif16b, Nsa2, Parp12, Tapbp, Helz, Arhgef10l, Cabp1, Nrk, Coq5, Zmym6, Nr3c2, Faf1, Mapk3, Trappc6a, Mbd5, Dock8, Hectd4, Psen1, Psma5, Gnl3, C2,
Klf13, Efemp2, Adissp, Taf4, Cers2, Atp8b4, Usp20, Dkk3, Mrpl37, Kcnc3, Slc22a1, Eps15l1, Srcap, Gli1, Ndufaf5, Stxbp5l, Lair1, Apex2, Sap30bp, Rlig1, 2310057J18Rik, Adarb1, Sar1a, Gpc6, Ankrd42,
Gmds, Gsg1l, Utp11, Orc1, Icam5, Hvcn1, Suclg1, Cog5, Fra10ac1, Sirt5, Crebbp, Tie1, Clk4, Cfhr2, Tial1, Cd36, Thap4, H2-T23, Cryab, Lin28a, Polr2d, Zranb3, Slit2, Pclo, Tanc2,
Lrrc39, Lmf1, Tsga10, Aga, Epg5, Dmwd, Ca14, Ube2o, Zfp106, Smtn, Atf6, Adsl, Slc38a12, Dad1, Fam91a1, Ces2h, Ppp2r5e, Slc35b4, Garre1, Abcc5, Ninl, Zfp280c, Rcor1, Sephs1, Samd4,
Prrc2c, Ints3, Dll3, Cwc27, Parp10, Meis1, Tars3, Phactr2, Tle3, Pik3r2, Nub1, Bod1l, Trim43a, Gtf3c1, Ppp1r8, Edem3, Sorcs1, Atp5f1a, Lgals12, Tspear, Pcnx1, Ncan, Mpzl1, Atg3, Tnfsf13b,
P4ha3, Rnf31, Sf3a3, Ccdc136, Il9r, Defa32, Cdadc1, Mboat7, Trappc8, Plxnb1, Usp31, Hax1, Kmt2e, Traf2, Fndc3b, Nfkbib, Luc7l, Ide, Setd5, Nt5dc2, Def8, Mrfap1, Sack1d, Resf1, Fndc3a,
Arhgap21, Mavs, Stab1, Rph3a, Serpine2, Spink5, Ltb, Zdhhc18, Ehbp1, Nlgn3, Plg, Iho1, Rtl9, Ctns, Cbx6, Psma7, Ddx5, Zmym4, Slc23a2, Nat10, Calu, P2rx4, Got1, Ppargc1b, Hnrnpm,
Sh2b1, Plk1, Hadhb, Chrnb1, Vps26b, Gpi1, Igsf21, Alpk3, L2hgdh, Ahcyl1, Mitd1, Ippk, Zbtb39, Tpmt, Spocd1, Mark3, Mctp2, Epb41l1, Slf2, Lrrc58, G2e3, Ccdc181, Ephb3, Fggy, Rsl1d1,
Gramd1c, Mospd1, Spire2, Ms4a6c, Tiam1, Tmem167, Sema5a, Apobr, Chst4, Rcor2, Tcf25, Eya1, Pla2g2d, Dnajc10, Mrpl16, Muc16, Setx, Fcgbp, Arl11, Zgpat, Rnft2, Zfx, Eif4g3, Rpl10a, Tom1l1,
Raly, Tyk2, Cux1, Col1a1, Carmil1, Atp2b3, Entpd5, Arfip2, Ostf1, Slc12a8, Spata6l, Trappc11, Cbl, Slc16a14, Klhl13, Efcab5, Ncapd2, Gdap2, Stxbp5, Ptpn7, Tmem97, B2m, Gabrg3, Frmd5, Snapc4,
Arel1, Golph3l, Amph, Amer1, Arap2, Capza2, Apba1, Ckap2l, Agps, Dnm1, Gpr161, Vav1, Ncf2, Apba3, Aldoc, Pip4k2c, Mtrr, Nfic, Nrn1, Mbnl1, Map7, Actl6a, Drc1, Clcn5, Fam177a,
Pag1, Myh7, Hmgcr, Cpne1, Utrn, Dclk2, Med24, Ascc2, Copa, Ldlr, Zfp408, Taf11, Mks1, Zfp809, Drc3, Dars2, Zgrf1, Peak1, Bin3, Igf1r, Col4a2, Kmo, Mcam, Ankra2, Eif2ak4,
Sec14l4, Ttll12, Ablim3, Ubr2, Ttc7, Acox2, Acvr1, Arvcf, D030056L22Rik, Snrk, Ly9, Slc2a10, Hagh, Abca13, Zfp212, Picalm, Lama2, Itsn2, Kcnma1, Pex19, Col28a1, E2f4, Pcm1, Ptov1, Polr1b,
Ccser2, Vars2, Tra2b, Crtc1, Pfkfb2, Tmem141, Galt, Slco2b1, Stard13, Paxbp1, Slc12a2, Maco1, Cyp2j9, Arhgap12, Gsk3b, Dock3, Sema3f, Syt5, Rnf139, Mrpl48, Rif1, Bik, Slc39a5, Maged1, Fbxl2,
Hacl1, Ap3s1, Sart1, Evc2, Wdr73, Ephb1, Tsc1, Supt16, Fmnl3, Ngdn, Atp6v0a4, Psmf1, Ido1, H2-DMa, Ssbp2, Kalrn, Adam12, Nek9, Mapk6, Ppa1, Tmem259, Sgk1, Mtch2, Adgre1, Bmpr1b,
Rwdd1, Plpp2, Arfgap3, Baiap2, Cdk13, Fxr1, Dixdc1, Pik3cg, Anxa9, Zfp235, Dync2i1, Mapkapk5, Tomm40, Itprid2, Ap4m1, Ghdc, Man2b1, Slk, Nrde2, Ankmy1, Trim27, Spen, Nipa2, Ncaph2, Atp7b,
Sprtn, Zfp740, Trip6, Fbxo38, Gprc5c, Prim2, Mtcl1, Trip4, Lepr, Zfp276, Atp5pb, Sez6l, Spns2, Map1b, Fancg, Gramd1b, Snhg8, Esyt2, Cd300a, Smarcb1, Ociad1, Tcf7, Mybph, Tamm41, Brms1,
Ttll4, Setd3, Prmt5, Arap1, N4bp2, Timm44, Inf2, Fgd2, Ubn1, Usp10, Acaca, Tmem175, Eefsec, Klhl2, Cps1, Kirrel1, Cep120, Copg1, Dync2h1, Slc25a46, Ssrp1, Saxo4, Noa1, Psmd12, Ushbp1,
Mlkl, Fmn1, Slc9b2, Ralgapa1, Btbd9, E4f1, Pfas, Coq8a, Sfr1, Map2k5, Zc3hc1, Pip5k1c, Smu1, Ube2j2, Slc35b1, Trim54, Rnf130, Tmem44, Atp6ap1, Ctnnbl1, Pcid2, Rb1cc1, Ovgp1, Mat2b, Rorb,
Xpnpep2, Hykk, Dgki, Slc38a10, Abcc12, Foxred2, Gga2, Trpm6, Tubgcp2, Cyp2c52-ps, Hhatl, Rap1gap2, Otogl, Satb2, Arfip1, Tars2, Timm21, Ech1, Rnf17, Mtss2, Zbbx, Trmt10b, BC004004, Rpn1, Med17,
Or8b51, Ppp2r5d, Gatad2a, Lnp1, Arhgap1, Nolc1, Apoo, Ddx24, Cenatac, Padi1, Rapgef2, Kif26b, Noc2l, Gpsm3, Zdhhc7, Dusp10, Cstpp1, Clp1, Itgbl1, Pelp1, Map3k8, Anxa2, Syne2, Mib2, Chd7,
Rad52, Tfpt, Rab3gap1, Ptp4a3, Ebpl, Tyms, Tbx5, Rassf4, Ggt7, Dppa2, Trmt2b, Hfm1, Ift54, Ano9, Zcchc24, Hnrnpu, Chd1, F8, Clk1, Bend3, Pdgfc, Gm46575, Lamp2, Sec24b, Ccdc62,
Anks1, Cirsr, Dgat2l6, Brwd1, Pcdh9, Ccdc32, Bst1, Nup85, Snap47, Scyl1, Akap6, Psmd6, Ak9, Sptlc2, Prpf18, Clip2, Pde6b, Erp44, Tmem14a, Lmnb1, Nprl2, Cul5, Wdr31, Gstz1, Lgi1,
Il13ra2, Dlg5, Speg, Ninj1, Hsp90b1, Cdk12, Med1, Mecr, Adcy4, Pvr, Actn2, Nav3, Fcamr, Arid1b, Cnot6l, Alpk2, Fyco1, Tgds, Irf3, Sgms1, Psmd7, Niban3, Glra1, Timm10b, Xirp1,
Pkp4, Cdh7, Atp8b2, Fam124a, St3gal5, Hdgfl2, Tmprss12, Ppp1cc, Eif3k, Abtb2, Sntg2, Pim3, Tcp1, Inpp5a, Chac1, Wwc2, Dmxl1, Crlf1, Pcca, Minpp1, Gpr137b, Rwdd2b, Emc4, Cdc42se2, Ap2b1,
Zfp280d, Lmod2, Uckl1, Ern1, Rabgef1, Dgcr2, Rabep1, Kat2b, Alb, Trim36, Qprt, Il3ra, Exoc3l4, Stk38, Vps35, Thoc5, Pacrg, Cep97, Pcsk4, Kcnq5, Scaper, Spidr, Il15ra, Irs1, Csf2ra,
Safb2, U2af1l4, Rnf144a, Hars1, Macroh2a2, Ccnt2, Npat, Nkain2, Sltm, Rhag, Spdl1, Minar1, Lpar1, Mrpl23, Aldh5a1, Tap2, Rasgef1b, Pbrm1, Sulf2, Xpo4, Hhat, Kdm5c, Rapgef5, Ildr1, Lrrc2,
Gm7284, Oas3, Otud5, Cnot10, Abcc1, Gcn1, Uck1, Dnaaf1, Ccdc125, Carns1, Mgat4a, Txndc17, Cep112, Spdya, Slc14a1, Tnk2, Pla2g4d, Bbs9, Chaf1a, Strbp, Inppl1, Ca10, Ndrg2, Bcat2, Mdn1,
Desi2, Gas2l3, Nckap5l, Mttp, Bltp3a, Ppp6r2, Ap3m2, Cstf3, Pkn2, Tmx1, Taf15, Lrrc1, Rps6kl1, Dnah9, Limd2, Zfp282, Csmd3, Zswim5, Farp2, Dnah14, Nlrp2, Ccnk, Zfp213, Dmtf1, Ctsc,
Rrbp1, Nin, Fam32a, Mtfr2, Nnt, Macrod2, Rassf2, Abraxas2, Rbm19, Capn12, Atp5mc2, Anxa4, Zbtb41, Lrp6, Tti2, Cntn2, Larp1, Lrp10, Cacna1d, Pabpc1, Snap25, Katnbl1, Nkx3-2, Uba6, Emid1,
Czib, Clcn7, Cbx4, Cdkl5, Trim8, Mecp2, Sp4, Igfals, Anxa5, Atg7, Ogdhl, Plekhg3, Cdc25b, Rad54l2, Cyp26c1, Psmd5, Ints10, Tubg2, Kdm5d, Rft1, Dnah17, Cdkn2aip, Rcbtb1, Yipf3, Mbip,
Chd4, Smg8, Smoc1, Spred2, Pds5b, Arid5b, Dazap1, Pfkfb3, Flot1, Erh, Gnai3, Thsd7b, Foxj2, Zdhhc6, Ccl12, Dnah2, Fam13a, Rabep2, Pacrgl, Naca, Xkr9, Rad17, Pnck, Vsx1, Sycp2,
Brat1, Tnfaip1, Nr1h3, Atl2, Ubr1, Zfp367, Nfatc1, Dnajc13, Ndst4, Hspg2, Prkcsh, Camk1g, Trim67, Cfap46, Rps6kc1, Qki, Tars1, Sgsh, Fhod1, Slc8a2, Mocs1, Faap24, Ascc3, Nfrkb, Ldlrap1,
Armc9, Aatk, Ryk, Usp3, Lars2, Ccser1, Fbxo17, Trim14, Mapk9, Commd8, Phip, Lime1, Plbd1, Smg5, Scml2, Uaca, Stk25, Ccdc12, Slc35d1, Gabrb3, Ptprr, Dennd1c, Mtres1, Fdxacb1, Renbp,
Odad4, Khsrp, Men1, Atxn2, Dhx9, Plekha5, Ddx10, Gucy2f, Grm1, Actr8, Slc8a1, Bend4, Ddx41, Zc3h4, Dop1b, Klhl32, Rhobtb1, Sumf2, Plxna4, Setd1a, Cacul1, Calcoco1, Idh3g, Rnf126, Fzd6,
Flna, Dnase1l3, Pibf1, Glg1, Xkr4, Irf7, Pcyt2, Srp54a, Smchd1, Pld4, Pnkp, Ddx60, Pacsin3, Map7d1, Cpxm1, Bsdc1, Tk2, Zfp707, Add2, Nrp1, Alg5, Fhod3, Dync2li1, Pkhd1l1, Rhot1,
Ccdc91, Ercc3, Sipa1l3, Gm17087, Tmem237, Lag3, Mettl2, Ston2, Sema4d, Crebrf, Gamt, Fign, Nkain3, Sympk, Sez6l2, Bend2, Gsdme, Arhgap18, Cilk1, Fbrs, Helz2, Crb1, Iars1, Ppox, Fshr,
Hivep1, Iqgap1, Tspan9, Kif20b, Grn, Col19a1, Klhl20, Dnajc16, Adamts7, Postn, Creb3, Atg16l1, Col22a1, Pacs1, Frmpd4, Gzma, Aadat, Dlg1, Dnai1, Ifih1, Arid4a, Ctsf, Mrpl58, Cap1, Fbxo10,
Prpsap1, Isoc2a, Vegfb, Dpf2, Npffr1, Nrxn2, Rmnd1, Son, Spag17, Rreb1, Blm, Gtf2e1, Dut, Glud1, Myo18a, Tpp1, Scn5a, Myo16, Brwd3, Git2, Npas2, Map7d2, Slc13a4, Cdh8, Capn10,
Fancb, Slc12a7, Cacna2d3, Cpne2, Ptprd, Fbxl19, Ercc4, Gpr15lg, Fgfr1, Dstyk, Lrch1, Ankfy1, Zcwpw2, Cd300c, Cep95, Klhdc8b, Glis3, Arhgef2, Wrn, Sp100, Ctdp1, Phldb1, Rab14, Pan3, Tenm1,
Rgs10, Wdpcp, Tgfbrap1, Chka, Pdlim1, Bmx, Tyw1, Srgap3, Dysf, Numb, Slc49a4, Abcf3, Sptbn5, Slc4a5, Dync1i1, Rara, Agtpbp1, Pla1a, Icos, Tktl1, Slit3, Lig3, Mdc1, Cyp39a1, Dnttip2,
Pitpna, Tspan5, Scaf8, Myo3a, Aldh16a1, Kdelr2, Pkn1, Mad2l2, Tmem181a, Or51ai2, Cc2d1b, Cyren, Bcl7b, Krabd3, Vps13b, Mapt, Map3k4, Cfap61, Nlk, Gckr, Sirt2, Myo9a, Ppm1g, Xirp2, Rhpn2,
Cntnap2, Col5a3, Rufy3, Herc1, Mctp1, Upf2, Ythdf3, Mybpc2, Cdc14b, Me1, Pdzd7, Card11, Mpi, Wdr3, Alkbh2, Exoc4, Zc3h11d, Ifi44l, Ambp, Tepsin, Ecpas, Zfp462, Zfp961, Lactb, Klb,
Npas3, Gapdh, Dlg4, Lcp1, Stom, Rdh8, Paics, Atp5pf, Jcad, Trdmt1, Rbx1, Phf13, Obsl1, Sh3gl2, Baz1b, Cep89, Slc25a26, Tox4, Nt5c1a, Gm39501, Syt1, Smarca4, Fam151b, Cdc45, Dock11,
Gprasp3, Cdc123, Dhodh, Nherf1, Wdr81, Epc2, Prpf6, Cela3a, Phc3, Supt20, Fbxl6, Surf2, Dmrt3, Mrpl4, Dnajc5b, Arid1a, Ptpn21, Gpx7, Cenpi, Stk31, Lrrc57, Fkbp15, Srgap1, Cltc, Rnf123,
Plaur, Nr1d2, Vwce, Cd74, Sgtb, Tfb2m, Hat1, 5031439G07Rik, Il12rb2, Dido1, Cpsf6, Kmt2d, Pkd2l2, Abca1, Kdm1b, Fads2, Pappa, Ankfn1, Usp9y, D630045J12Rik, Psme2, Sash1, Heatr5a, Itga9, Epc1,
Nr0b1, Tmt1b, Nynrin, Zfp287, Cdk20, Fastkd1, Gcc2, Rab1b, Arsi, Sytl1, Slc43a1, Cd200, Necab2, Fuca1, Stxbp4, Stau1, Slc38a2, Lrrc41, Tmem41a, Krt222, Nudt12, Bcat1, Arhgef6, Zfp609, Coq8b,
Ago4, Smad2, Polh, Tmem150c, Ccdc30, Cspg4, Loxl4, Top2a, Clasrp, Polr1a, Cdc7, Snd1, Pde1a, Ube2l3, Ptges2, Ctnna1, Zc3h6, Wnt10a, Fsip2, Atg4b, Wnk3, Odad1, Cenpe, Tm9sf4, Nsd3,
Flvcr1, Slc2a5, Prkcb, Eif3h, Ccna1, Cd86, Fryl, Copb1, Rorc, Sp110, Sorcs2, Vsig10, Itgb7, Anapc4, Pex14, Hivep3, Qrich2, Golm2, Cirbp, Dnm2, Rpf2, Orc2, Slc9d1, Wdsub1, Nek3,
Serhl, Zfp184, Nrg1, Usp19, Shprh, Bdp1, Gas7, Pdcd6ip, Lyst, Tsr3, Fads3, Gmeb2, Ebf3, Cemip2, Sgip1, Pdk4, Gnb5, Btrc, Csk, Gclc, Slc50a1, Adam22, Lasp1, Rab34, Nufip2,
Chrna3, Phf2, Snrpe, Slc36a3, Pkp1, Sclt1, Cnksr1, Tcof1, Ackr2, Naa40, Hif3a, Skp2, Gpr143, Haus8, Col24a1, Ptprm, Hp1bp3, Nedd4, Vps8, Fam3c, Bmp1, Ralgapa2, Fgfrl1, Dzip1, Dapp1,
Bud13, Rap1b, Ruvbl1, Rtf1, Rab3gap2, Dhx16, Nop53, Paxip1, Vcpip1, Ppil2, Sulf1, Pgd, Alox5, Prkg2, Rcc2, Spata17, Cxadr, Stam, Plxdc2, Zfp326, Armc12, Mllt1, Tmtc2, Igfbp3, Arhgap35,
Dip2a, Kntc1, Oca2, Sp140, Creld2, Adgrg6, Ssh2, Atp9a, Laptm4b, Trim3, Dop1a, Rnf8, Txlng, Sass6, Sema3c, Snrpa, Tecpr2, Dennd11, Cdc6, Bard1, Atox1, Nup133, Col6a6, Lman2, Pgap1,
Akr1d1, Mysm1, Trmt10a, P4hb, Nup188, Cntln, Lzts1, Szt2, Ccdc47, Asb1, Mtfmt, Phrf1, Celsr1, Rad51b, P4ha1, Gins1, Slc68a1, Ldhc, Dock6, Ddx3y, Med27, Bpnt1, Helq, Prps2, Septin3
